GO term: L-ascorbic acid transmembrane transport
Species: Xenopus tropicalis
Database: Gene Ontology annotations
Description: The process in which L-ascorbic acid is transported across a lipid bilayer, from one side of a membrane to the other. L-ascorbate, (2R)-2-[(1S)-1,2-dihydroxyethyl]-4-hydroxy-5-oxo-2,5-dihydrofuran-3-olate, is vitamin C and has co-factor and anti-oxidant activities in many species.
Identifier: GO:0015882
Synonyms: L-ascorbate transport; vitamin C transport
Parent terms: is a monosaccharide transmembrane transport; is a vitamin transmembrane transport; is a carboxylic acid transmembrane transport
Aspect: biological process
Evidence codes: IBA biological aspect of ancestor

Genes annotated directly (2):
- slc23a2 (solute carrier family 23 (ascorbic acid transporter), member 2): involved in, IBA
- zfyve9 (zinc finger FYVE-type containing 9): involved in, IBA
